372 min post first-cleavage Ce
Caenorhabditis elegans, WormBase development annotations

The time period encompassing the 372nd minute post first cleavage at 20 Centigrade with respect to Sulston's lineage tree.

Identifier: WBls:0000483
Parent terms: is a occurrent; is a C. elegans life stage occurring during bean embryo; part of bean embryo Ce

Genes expressed at this stage: WBPaper00040986 (56):
- alr-1 (Homeobox ARX homolog alr-1)
- ama-1 (DNA-directed RNA polymerase II subunit RPB1)
- attf-4 (AT hook-containing protein attf-4)
- C25D7.10 (TPT domain-containing protein)
- C50F7.5 (Basic proline-rich protein)
- cdc-5L (Cell division cycle 5-like protein)
- ceh-16 (Homeobox protein engrailed-like ceh-16)
- ceh-21 (Homeobox protein ceh-21)
- ceh-41 (Homeobox domain-containing protein)
- ceh-43 (Homeobox domain-containing protein;Homeobox protein ceh-43)
- ceh-6 (Homeobox protein ceh-6)
- cep-1 (Transcription factor cep-1)
- cnd-1 (Neurogenic differentiation factor 1)
- dhhc-10 (Palmitoyltransferase)
- die-1 (C2H2-type domain-containing protein)
- dsl-1 (Delta-like protein dsl-1)
- egl-27 (Egg-laying defective protein 27;GATA-type domain-containing protein)
- egl-5 (Homeobox protein egl-5)
- elt-1 (GATA-type domain-containing protein;Transcription factor elt-1)
- elt-6 (Transcription factor elt-6)
- eor-1 (C2H2-type domain-containing protein;Zinc finger protein)
- F21D5.9 (C2H2-type domain-containing protein)
- fkh-4 (Forkhead box protein fkh-4)
- gadr-1 (pseudo)
- ges-1 (Gut esterase 1)
- glp-1 (glp-1/Notch intracellular domain)
- lin-26 (Transcription factor lin-26)
- lin-39 (Homeobox protein lin-39)
- lsy-27 (Zinc finger protein lsy-27)
- mab-5 (Homeobox protein mab-5)
- madf-10 (MADF domain-containing protein)
- mnm-2 (Zinc finger protein mnm-2)
- moe-3 (CCCH-type zinc finger protein moe-3)
- myrf-2 (Myelin regulatory factor homolog 2, N-terminal)
- nfyb-1 (Nuclear transcription factor Y subunit nfyb-1)
- nhr-171 (Nuclear receptor domain-containing protein)
- nhr-23 (Nuclear hormone receptor family member nhr-23)
- nhr-25 (Nuclear hormone receptor family member nhr-25)
- nhr-49 (NR LBD domain-containing protein;Nuclear hormone receptor family member nhr-49)
- nhr-68 (NR LBD domain-containing protein;Nuclear hormone receptor family member nhr-68)
- nhr-69 (Nuclear hormone receptor family member nhr-69)
- pal-1 (Homeobox protein pal-1)
- pgp-3 (Multidrug resistance protein pgp-3)
- pha-4 (Defective pharyngeal development protein 4)
- R144.3 (C2H2-type domain-containing protein)
- rad-54.L2 (Helicase ARIP4;Helicase ATP-binding domain-containing protein)
- rbm-26 (C3H1-type domain-containing protein;RRM domain-containing protein)
- saeg-2 (Suppressor of activated egl-4 protein 2)
- sdz-28 (BTB domain-containing protein)
- sup-37 (C2H2-type domain-containing protein)
- swsn-7 (ARID domain-containing protein;SWI/SNF chromatin remodeling complex subunit swsn-7)
- tbx-8 (T-box transcription factor tbx-8)
- tps-2 (Alpha,alpha-trehalose-phosphate synthase;Trehalose-6-phosphate phosphatase C-terminal domain-containing protein)
- ttx-3 (LIM/homeobox protein ttx-3)
- unc-130 (Forkhead box protein unc-130)
- zip-8 (bZIP transcription factor 8)
